GO term: neuromuscular junction development
Species: Mus musculus
Database: Gene Ontology annotations
Description: A process that is carried out at the cellular level which results in the assembly, arrangement of constituent parts, or disassembly of a neuromuscular junction.
Identifier: GO:0007528
Synonyms: neuromuscular junction organization
Parent terms: is a synapse organization
Child terms with annotated genes: establishment of synaptic specificity at neuromuscular junction (3); synaptic assembly at neuromuscular junction (6); skeletal muscle acetylcholine-gated channel clustering (9); neuromuscular junction development, skeletal muscle fiber (3)
Aspect: biological process
Evidence codes: IBA biological aspect of ancestor; IDA direct assay; IEA electronic annotation; IGI genetic interaction; IMP mutant phenotype; ISO sequence orthology; ISS sequence or structural similarity

Genes annotated directly (50):
- Chrna1 (cholinergic receptor nicotinic alpha 1 subunit): acts upstream of or within, ISO
- Utrn (utrophin): involved in, IBA; ISO
- Unc13a (unc-13 homolog A): acts upstream of or within, IGI with Unc13b PMID:15988013 | involved in, IEA
- Cacna1s (calcium channel, voltage-dependent, L type, alpha 1S subunit): acts upstream of or within, IMP PMID:6692971; IMP PMID:6692972; IMP PMID:7286424
- Dok7 (docking protein 7): acts upstream of or within, IDA PMID:16794080; IGI with Musk PMID:16794080 | involved in, IBA
- Cacna2d2 (calcium channel, voltage-dependent, alpha 2/delta subunit 2): acts upstream of or within, IMP PMID:17320843
- Ank3 (ankyrin 3, epithelial): involved in, ISS
- Cabp7 (calcium binding protein 7): acts upstream of or within, IGI with Cdk5 PMID:38327785; IMP PMID:38327785
- P2rx2 (purinergic receptor P2X, ligand-gated ion channel, 2): acts upstream of or within, IMP PMID:17706883
- Fgfr2 (fibroblast growth factor receptor 2): acts upstream of or within, IMP PMID:17418794
- Als2 (alsin Rho guanine nucleotide exchange factor): acts upstream of or within, IMP PMID:16321985
- Gabpa (GA repeat binding protein, alpha): involved in, IMP PMID:10521398
- Tnc (tenascin C): acts upstream of or within, IMP PMID:9593587 | involved in, IMP PMID:9593587
- Cacnb4 (calcium channel, voltage-dependent, beta 4 subunit): acts upstream of or within, IMP PMID:17320843
- Erbb2 (erb-b2 receptor tyrosine kinase 2): acts upstream of or within, IMP PMID:10655525 | involved in, IMP PMID:10521398
- Lrrk2 (leucine-rich repeat kinase 2): involved in, IEA; ISO
- Spg11 (SPG11, spatacsin vesicle trafficking associated): acts upstream of or within, IMP PMID:28237315
- Mapk8 (mitogen-activated protein kinase 8): involved in, IMP PMID:10521398
- Nedd4 (neural precursor cell expressed, developmentally down-regulated 4): acts upstream of or within, IMP PMID:19345204 | involved in, IBA
- Musk (muscle, skeletal, receptor tyrosine kinase): acts upstream of or within, IGI with Agrn PMID:12165471; IGI with Dvl1 PMID:12165471; IGI with Dok7 PMID:16794080 | involved in, ISS; IEA; ISO
- Nedd4l (neural precursor cell expressed, developmentally down-regulated gene 4-like): involved in, IBA
- Zc4h2 (zinc finger, C4H2 domain containing): involved in, ISS
- Ky (kyphoscoliosis peptidase): acts upstream of or within, IMP PMID:11136708 | involved in, IBA
- Raf1 (Raf1 proto-oncogene, serine/threonine kinase): involved in, IMP PMID:10521398
- Col4a5 (collagen, type IV, alpha 5): acts upstream of or within, IMP PMID:17418794
- Nrg1 (neuregulin 1): involved in, IMP PMID:10521398
- Dctn1 (dynactin 1): involved in, IEA; ISO
- Lamb2 (laminin, beta 2): acts upstream of or within, IMP PMID:17418794; IMP PMID:7885444
- Unc13b (unc-13 homolog B): acts upstream of or within, IGI with Unc13a PMID:15988013 | involved in, IEA
- Agrn (agrin): acts upstream of or within, IGI with Musk PMID:12165471; IGI with Pak1 PMID:12165471; IGI with Dvl1 PMID:12165471 | involved in, IBA; IEA
- Afg3l2 (AFG3-like AAA ATPase 2): acts upstream of or within, IMP PMID:2917690
- Dvl1 (dishevelled segment polarity protein 1): acts upstream of or within, IGI with Musk PMID:12165471; IGI with Pak1 PMID:12165471; IGI with Agrn PMID:12165471
- Snta1 (syntrophin, acidic 1): acts upstream of or within, IMP PMID:10995443
- Dnaja3 (DnaJ heat shock protein family (Hsp40) member A3): involved in, IMP PMID:19038220; IEA; ISO
- Ntrk2 (neurotrophic tyrosine kinase, receptor, type 2): acts upstream of or within, IMP PMID:10595510
- Large1 (LARGE xylosyl- and glucuronyltransferase 1): acts upstream of or within, IMP PMID:19346129; IDA PMID:23222475; IMP PMID:23222475
- Ppfibp1 (PTPRF interacting protein, binding protein 1 (liprin beta 1)): involved in, IBA
- Pak1 (p21 (RAC1) activated kinase 1): acts upstream of or within, IGI with Agrn PMID:12165471; IGI with Dvl1 PMID:12165471
- Cdk5 (cyclin dependent kinase 5): acts upstream of or within, IGI with Cabp7 PMID:38327785
- Erbb3 (erb-b2 receptor tyrosine kinase 3): involved in, IMP PMID:10521398
- Col4a1 (collagen, type IV, alpha 1): acts upstream of or within, IMP PMID:17418794
- Kalrn (kalirin, RhoGEF kinase): acts upstream of or within, IMP PMID:23116210
- Rer1 (retention in endoplasmic reticulum sorting receptor 1): acts upstream of or within, IMP PMID:21187406
- Rapsn (receptor-associated protein of the synapse): involved in, IMP PMID:14622576; IMP PMID:8653787
- Cacng2 (calcium channel, voltage-dependent, gamma subunit 2): acts upstream of or within, IMP PMID:17320843
- Pdzrn3 (PDZ domain containing RING finger 3): involved in, IMP PMID:17576800; IBA
- Ppfibp2 (PTPRF interacting protein, binding protein 2 (liprin beta 2)): involved in, IBA
- Map2k4 (mitogen-activated protein kinase kinase 4): involved in, IMP PMID:10521398
- Sptbn4 (spectrin beta, non-erythrocytic 4): acts upstream of or within, IMP PMID:20962009
- Map2k1 (mitogen-activated protein kinase kinase 1): involved in, IMP PMID:10521398

Shown not to apply (1):
- Calca (calcitonin/calcitonin-related polypeptide, alpha): acts upstream of or within, IMP PMID:10532808

Complexes and other annotated entities (1):
- Tenascin-C complex: involved in, IMP PMID:9593587

Further genes annotated to more specific terms (13):
Cntnap1, Etv5, Efhc2, Gphn, Pmp22, Kcnj8, Lrp4, App, F2r, Colq, Dag1, Chat, Cntnap2
